# protein alkylation

Organism: Homo sapiens
Source: Harmonizome dataset GO Biological Process Annotations 2025
Set type: biological process
Association: gene-biological process associations from curated gene annotations
Measurement: association by literature curation

The addition of an alkyl group to a protein amino acid. An alkyl group is any group derived from an alkane by removal of one hydrogen atom. (Gene Ontology, GO_0008213)

Genes (17):
TSLIG3A PCMT1 SNRPD3 TSLIG3B LCMT1 METTL22 GSPT1 METTL21C PRMT8 PRMT1 CSKMT METTL21A ETF1 PRDM12 SNRPB BHMT PRMT2

Link: http://amigo.geneontology.org/amigo/term/GO:0008213
